Organism: Gallus gallus
Source: miRDB v6.0
Method: targets predicted by MirTarget, scored from 50 to 100; a score above 80 is most likely real

Predicted targets, score 80 to 90 (32):
CACNA2D2, MBLAC2, UNC5D, KBTBD4, LARP6, RNF141, FAM179B, VDAC3, SPOPL, STXBP6, ADGRF5, HEY1, NRN1L, DDB2, B3GNT5, TRAF3IP2, SHISA9, MYO3AL, KIF18B, COX11, VWA9, BNIP2, SGK1, ZNF212, PSD2,
VGLL1, AHR2, MYO3B, STXBP3, LCORL, TCF7L2, B3GNT2

Predicted targets, score 90 to 100 (11):
AJAP1, ARFGEF1, BRPF3, DDR2L, FAM78A, FRS2, GOSR2, HSD17B3, LMBRD1, MOB2, SORBS1

Transcript models since retired from RefSeq, score 80 or more (71):
- XM_004941447
- XM_015274891
- XM_015278054
- XM_015278055
- XM_015278056
- XM_015278058
- XM_015278653
- XM_015278973
- XM_015279514
- XM_015281177
- XM_015283174
- XM_015285166
- XM_015285167
- XM_015287011
- XM_015287012
- XM_015287020
- XM_015287022
- XM_015287023
- XM_015288470
- XM_015288471
- XM_015288472
- XM_015288473
- XM_015288475
- XM_015288476
- XM_015288477
- XM_015288478
- XM_015288480
- XM_015288481
- XM_015288482
- XM_015288484
- XM_015288485
- XM_015288486
- XM_015288487
- XM_015288488
- XM_015288489
- XM_015288490
- XM_015288491
- XM_015288492
- XM_015288493
- XM_015288494
- XM_015288495
- XM_015288496
- XM_015288497
- XM_015288498
- XM_015288499
- XM_015288500
- XM_015288504
- XM_015288508
- XM_015288509
- XM_015288510
- XM_015288511
- XM_015288514
- XM_015288515
- XM_015288518
- XM_015288520
- XM_015288825
- XM_015290266
- XM_015291415
- XM_015291416
- XM_015292788
- XM_015294874
- XM_015296596
- XM_015297071
- XM_015297072
- XM_015297204
- XM_015298723
- XM_015298724
- XM_015302414
- XM_015302418
- XM_015302422
- XM_015302424

microRNA: gga-miR-1593
